microRNA set: AKT3
Species: Homo sapiens
Database: miEAA, NPInter mature

microRNAs (84):
- hsa-miR-4329
- hsa-miR-548w
- hsa-miR-98-5p
- hsa-miR-320d
- hsa-miR-516b-3p
- hsa-miR-548b-3p
- hsa-miR-146b-5p
- hsa-miR-3144-3p
- hsa-miR-140-3p
- hsa-miR-548j-5p
- hsa-miR-506-3p
- hsa-miR-29b-2-5p
- hsa-miR-1910-5p
- hsa-miR-3154
- hsa-miR-124-3p
- hsa-miR-665
- hsa-miR-200c-3p
- hsa-miR-214-3p
- hsa-miR-570-3p
- hsa-miR-559
- hsa-miR-516a-3p
- hsa-miR-548c-3p
- hsa-miR-365a-3p
- hsa-miR-3157-5p
- hsa-miR-4257
- hsa-miR-3121-3p
- hsa-miR-181a-3p
- hsa-miR-363-3p
- hsa-miR-548a-5p
- hsa-miR-135a-5p
- hsa-miR-320b
- hsa-miR-24-2-5p
- hsa-miR-20b-3p
- hsa-miR-548h-5p
- hsa-miR-488-3p
- hsa-miR-3180-3p
- hsa-miR-550a-3p
- hsa-miR-541-3p
- hsa-miR-449b-3p
- hsa-miR-320c
- hsa-miR-320a-3p
- hsa-miR-29c-3p
- hsa-miR-196b-3p
- hsa-miR-218-1-3p
- hsa-miR-3200-3p
- hsa-miR-29a-3p
- hsa-miR-22-3p
- hsa-miR-548d-3p
- hsa-miR-936
- hsa-miR-105-3p
- hsa-miR-1277-3p
- hsa-miR-766-3p
- hsa-miR-4251
- hsa-miR-1468-5p
- hsa-miR-510-5p
- hsa-miR-3153
- hsa-miR-24-1-5p
- hsa-miR-365b-3p
- hsa-miR-548i
- hsa-miR-651-5p
- hsa-miR-203a-3p
- hsa-miR-146a-3p
- hsa-miR-4429
- hsa-miR-4300
- hsa-miR-3173-3p
- hsa-miR-135b-3p
- hsa-miR-629-3p
- hsa-miR-4299
- hsa-miR-181b-5p
- hsa-miR-196a-3p
- hsa-miR-548n
- hsa-miR-138-1-3p
- hsa-miR-4262
- hsa-miR-181c-3p
- hsa-miR-181d-5p
- hsa-miR-1252-5p
- hsa-miR-3680-3p
- hsa-miR-4280
- hsa-miR-920
- hsa-miR-1301-3p
- hsa-miR-513a-3p
- hsa-miR-3148
- hsa-miR-934
- hsa-miR-654-3p
